Organism: Mus musculus
Source: MSigDB 2026.2.Mm, GO biological process

Members (154):
Dmxl2, Atp12a, Cox7a1, Slc4a11, Asic5, Slc47a1, Atp5f1d, Atp4b, Atp6v1e1, Ndufv2, Il13, Slc9b2, Atp1b1, Otop3, Cox4i2, Slc9c1, Uqcrfs1, Slc36a3, Atp6v0e2, Slc9a7, mt-Nd2, Slc9a3, Cyc1, Atp5f1e, Nnt,
Atp6v0d2, Atp5f1b, Il4, Atp6ap2, Slc25a27, Atp6ap1, Slc18a2, Atp6v0a2, Atp1a1, Slc4a10, Atp6v0d1, Ucp1, Atp5pf, Ndufb7, Slc9b1, Otop2, Atp7a, Slc7a11, mt-Co2, Ucp2, Sting1, mt-Nd5, Slc17a7, Slc17a6, Atg5lrt,
Taco1, Ndufa10, Ndufs1, Slc9a8, Slc9a1, mt-Nd6, mt-Nd4l, Slc25a3, Atp6v1g3, Atp6v1a, Atp6v1e2, Fxyd2, Atp5mc1, Slc18a3, Ndufs2, Atp6v1f, Atp6v1g2, Clcn3, Atp6v0a1, Coa8, mt-Nd3, mt-Nd1, Uqcrh, Sphk2, Atp6v1c2,
Surf1, Slc9a2, Tcirg1, Atp6v1c1, Atp5pb, Lamp1, mt-Co1, Ghitm, Letm1, Atp5mc3, Atp6v1h, Slc25a12, Slc11a1, Ndufs3, Slc47a2, Slc46a1, mt-Nd4, Slc15a2, Atp5pd, Atp1a2, Atp6v0a4, Otop1, Atp5me, Tmco3, Sco1,
Phb2, mt-Cytb, mt-Atp6, Slc25a4, Slc18b1, Slc36a1, Hvcn1, Slc9a5, Ndufv1, Slc9a4, Slc25a14, Slc25a13, Atp6v0c, Slc15a4, Ndufa2, Slc25a11, mt-Co3, Ctns, Slc25a18, Slc18a1, Slc5a4a, Slc15a1, Tmem175, Lamp2, Myo5a,
Ndufs4, Alox5, Slc25a22, Atp5mg, Slc26a11, Atp5f1a, Slc32a1, Nr3c2, Atp6v1d, Slc25a5, Slc9a9, Ndufs7, Atp6v0b, Atp6v1b1, Atp4a, Atp6v1b2, Atp5mc2, Rnasek, Atp6v0e, Slc9a6, Slc36a2, Clcn7, Cox5a, Atp6v1g1, Ucp3,
Slc11a2, Ndufs8, mt-Atp8, Slc16a1

Gene list: GOBP_PROTON_TRANSMEMBRANE_TRANSPORT
proton transmembrane transport
Exact source: GO:1902600
